Organism: Mus musculus
Source: MSigDB 2026.2.Mm, GO molecular function

Members (125):
Adcy8, Adora2a, Akap12, Akap5, Akt1, Aspm, Atp2b2, Atp2b4, Atp5if1, Basp1, Cacna1a, Cacna1c, Cald1, Camk1, Camk1d, Camk1g, Camk2a, Camk2b, Camk2d, Camk2g, Camk4, Camkk1, Camkk2, Camkv, Camsap1,
Camsap2, Camsap3, Cdk5rap2, Ceacam1, Ceacam2, Cfap221, Dapk1, Dapk2, Ddx5, Eef1a1, Eef2k, Egfr, Enkur, Esr1, Esrrg, Fas, Fkbp8, Gap43, Grin1, Grm4, Grm7, Iqcb1, Iqcf1, Iqcg, Iqgap1,
Iqgap2, Iqgap3, Iqschfp, Kcnh1, Kcnn1, Kcnn2, Kcnn3, Kcnn4, Kcnq1, Kcnq2, Kcnq3, Map6, Map6d1, Mapkapk2, Mapkapk3, Mapkapk5, Marcks, Marcksl1, Mbp, Mip, Mknk1, Mknk2, Myo1b, Myo1c, Myo1d,
Myo1e, Myo3a, Myo5a, Myo7a, Myo9b, Ngfr, Nos1, Nos2, Nos3, Nrgn, Pcp4, Pcyt1a, Phka1, Phka2, Phkb, Phkg1, Phkg2, Pik3r1, Plcb1, Plcb3, Pnck, Ppp3ca, Ppp3cb, Ppp3cc, Rit1,
Rit2, Ryr2, Scn2a, Scn3a, Scn5a, Slc24a4, Slc8a1, Smtnl1, Spa17, Sphk1, Strn, Syt1, Syt7, Tprg1l, Trpc2, Trpv1, Trpv4, Trpv6, Ttn, Ubr4, Unc13a, Unc13b, Unc13c, Vamp2, Wfs1

Gene list: GOMF_CALMODULIN_BINDING
calmodulin binding
Exact source: GO:0005516
